# respiratory chain complex II (succinate dehydrogenase)

Organism: Canis lupus familiaris
Source: Gene Ontology annotations
Aspect: cellular component
Evidence codes: IBA biological aspect of ancestor; IEA electronic annotation

A part of the respiratory chain, containing the four polypeptide subunits of succinate dehydrogenase, flavin-adenine dinucleotide and iron-sulfur. Catalyzes the oxidation of succinate by ubiquinone. Connects the TCA cycle with the respiratory chain.

Genes annotated directly (3):
- SDHA (succinate dehydrogenase complex flavoprotein subunit A): part of, IBA; IEA
- SDHC (succinate dehydrogenase complex subunit C): part of, IEA
- SDHD (succinate dehydrogenase complex subunit D): part of, IBA; IEA

Identifier: GO:0045273
Parent terms: is a membrane protein complex; is a respiratory chain complex; is a oxidoreductase complex
